GO term: axonal transport
Species: Danio rerio
Database: Gene Ontology annotations
Description: The directed movement of organelles or molecules along microtubules in axons.
Identifier: GO:0098930
Synonyms: axon cargo transport; axoplasmic transport
Parent terms: is a axo-dendritic transport
Child terms with annotated genes: anterograde axonal transport (12); retrograde axonal transport (3); axonal transport of mitochondrion (5)
Aspect: biological process
Evidence codes: IMP mutant phenotype

Genes annotated directly (1):
- clstn1 (calsyntenin 1): acts upstream of or within, IMP PMID:28473757

Further genes annotated to more specific terms (17):
arl8a, arl8ba, arl8bb, dtnbp1a, kif1ab, kif3a, kif5aa, kif5c, mfn2, mgarpa, mgarpb, psen2, spast, tmem108, trim46a, trim46b, vezt
